Gene set: NIPBL
Species: Homo sapiens
Database: Harmonizome dataset Pathway Commons Protein-Protein Interactions
Description: Nipped-B homolog (Drosophila). This gene encodes the homolog of the Drosophila melanogaster Nipped-B gene product and fungal Scc2-type sister chromatid cohesion proteins. The Drosophila protein facilitates enhancer-promoter communication of remote enhancers and plays a role in developmental regulation. It is also homologous to a family of chromosomal adherins with broad roles in sister chromatid cohesion, chromosome condensation, and DNA repair. The human protein has a bipartite nuclear targeting sequence and a putative HEAT repeat. Condensins, cohesins and other complexes with chromosome-related functions also contain HEAT repeats. Mutations in this gene result in Cornelia de Lange syndrome, a disorder characterized by dysmorphic facial features, growth delay, limb reduction defects, and mental retardation. Two transcript variants encoding different isoforms have been found for this gene. [provided by RefSeq, Jul 2008] (NCBI Entrez Gene Database, 25836)
Link: http://www.ncbi.nlm.nih.gov/gene/25836
Set type: interacting protein
Association: protein-protein associations from low-throughput or high-throughput protein-protein interaction data
Measurement: association by data aggregation

Genes (786):
EHMT2, RLF, SRSF6, GULP1, GPS2, PAK4, UBE2S, PCBP1, RANBP2, SRP19, RFX1, DDX23, RXRB, TCP1, CHAMP1, UBN1, NSL1, COPG1, GTPBP4, BRIX1, POLR2A, KPNA2, FANCD2, RPL23A, LRWD1,
PPFIA1, RFC4, EFTUD2, MED4, BTAF1, EIF4A1, ANXA7, CDC20, ZNF689, CHAF1A, MYO15B, ZNF625, RPL31, NDC80, RCOR1, PARP1, TUBB1, MAP7D3, YTHDC2, PTBP2, DIAPH3, NUF2, SNRPA, SP100, CDK6,
SEC23A, RPL19, RPL13, ZNF45, PSMD13, CPSF4, ABCF1, EXOC1, CCT3, BRD8, DEPDC7, DYNC1LI2, NARF, EIF3B, RPL36, PRP4K, PFKM, SNRPD3, NR2F6, NIBAN2, API5, WDR33, ERAL1, HNRNPH1, SYMPK,
CTNNA1, RING1, ZNF773, VPS33B, DOCK5, RPL12, COPB1, AFG2A, ZNF566, RBM14, MAP2K4, PDCD6IP, DIAPH1, NOLC1, ZNF620, TUBB4B, SF3B2, PIK3R4, RBBP4, EPB41L3, NUP155, CWC15, DHX8, ZNF302, BUB1,
SMARCC2, ROCK2, GTF3C1, TRIP13, SPTBN1, TRAP1, PSMD3, CNOT10, TUBGCP4, RUVBL2, CAPG, MTA3, SCAI, KHDRBS1, INCENP, SUV39H2, RAVER1, HDLBP, PWP1, CHD1L, HSP90B1, SF3B3, MARK2, CPSF1, PUM1,
DPF2, RPL24, PARVA, KANSL1, MAGEE2, CSK, EHMT1, CDK1, SCYL2, SUV39H1, RTCB, U2AF2, LMNA, EIF3H, SMN2, EHD4, RBBP7, SQSTM1, ARHGEF1, TUBA4A, RPL4, VPS33A, MED23, USP10, TUBB3,
RPS19, YY1, TRMT1L, EIF3G, TWF1, MED12, TNFAIP2, KTI12, YEATS4, KPNA1, MAP7, FIP1L1, MLLT3, RPL22, SF3B4, CNOT3, SMARCD1, YWHAE, SRSF7, DNAJC13, TIAL1, FASN, EIF2D, SNRPB2, MDN1,
EXOC4, UBE2N, EWSR1, SCAF8, CDC23, ZNF483, SRSF2, PTBP1, KPNB1, EIF2S2, EDC4, SETX, METTL13, SFPQ, GCN1, IPO9, PAK1, CPSF2, SRRM2, EXOC5, SMARCE1, EXOC2, ZNF518A, SF3A1, MTREX,
DHX15, NRG1, RPS18, POLD1, NCOR1, HSP90AB1, MVP, HNRNPA2B1, SNW1, DDX1, SUPT16H, LAS1L, TAF5L, ARF4, EXOSC6, STAB1, EPPK1, ZNF324, SIN3A, POLR2E, RIF1, IPO7, PAXIP1, VIM, DDX39A,
SUMO2, ARFIP1, RFC2, SIRT7, PICALM, TRRAP, TSG101, ELAVL1, PKP3, LIMS1, DHX9, SPTAN1, RALY, MED16, SNRPD1, FAF1, ZMYM3, DDX46, CDK9, PPP1CA, HSPD1, ERCC1, ZNF324B, U2SURP, CLINT1,
LRRC47, SEC24C, EPS8L2, POLR1C, SENP3, CDC16, EIF3I, RPS13, PBRM1, PPP2CB, CCT8, SNRNP70, RNF32-DT, BZW2, MATR3, SNX2, HNRNPD, TUFM, ARID1A, KIFBP, MED12L, HNRNPK, HNRNPA1, TRUB1, NSF,
RBM4, RPS14, EXOSC10, AURKB, CPSF7, INTS12, ZNF585A, ZNF649, BCL7A, BID, FUS, VRK1, RPL7A, CCNT1, RFC5, DDX19B, CSTF3, SRSF3, ZNF264, LENG9, PTBP3, PRPF19, NUP37, CLASP1, TAOK1,
FYTTD1, UNC45A, ATR, ZNF227, AP1B1, TRIM28, NUDT21, HELLS, CLP1, PPT1, TUBGCP2, MACF1, NONO, INTS8, SNRPA1, ACTR1A, HIP1R, PSMC1, SMCHD1, OXSR1, SUPV3L1, SNAPC4, HAUS7, RBM7, RANGAP1,
NFKB2, NR2C2, G3BP2, SNRNP200, USP24, MSH2, DDX3X, CNOT1, CBX3, PRKAG1, SNRNP40, TLN1, EEF1A1, BCL7C, STAT3, PMF1, NACC1, SCRIB, MAP2K7, CDK8, ACIN1, PKN2, LUC7L2, THRAP3, TLN2,
SMC1A, ARAP1, PSMD1, PUF60, PRPF8, NCAPH, TUBG1, NELFCD, EIF5B, DDB1, DOCK1, AKAP8, DDX6, ANXA11, RBM10, SRSF1, CCT4, NUP153, SEH1L, DSP, ZNF460, UCHL5, USP48, SPEN, SEC31B,
TUBA3E, ZNF280D, U2AF1, PSTPIP2, DTYMK, MLH1, NUP93, DBN1, PPM1D, INTS3, COPB2, HUWE1, CUL1, DDX42, COPS3, TAF12, GMPS, ATRX, ZC3HC1, PRKDC, SMC4, EIF2S3, APBB1IP, SART1, PPP2R1A,
KNL1, MAU2, HSP90AA1, CCT2, UMPS, CCNB1, CHD4, NCOR2, RPL5, ETV6, DYNC1LI1, NCAPD2, MYH9, MRE11, PRPF6, PSMC6, THOC1, EXOC7, PARVB, USP39, TAF9, SMC2, HNRNPU, RPA2, ZNF585B,
CSE1L, NR2F2, GATAD2B, TUBB, WDR5, RNF17, TMOD3, PNN, SRSF4, BUB3, ILK, CNOT12, KPNA3, RBBP5, SUMO1, DDX19A, ZNF764, HNRNPA0, ZNF8, HIC2, KIF27, CTNND1, SHROOM3, ORC2, STK24,
ITPK1, SMARCA2, KMT2D, RPS6KB2, RNF2, BAZ1A, RIOK1, PHGDH, RACGAP1, PELP1, SND1, RNF130, KDM1A, RPL26, ARFGEF2, HNRNPAB, CTTN, POLE, GNB3, HDAC1, DNAJA1, DOCK2, RPLP0, ACTR2, RFC3,
UPF1, NF1, PSMD12, ZBTB7C, SUZ12, LDLRAP1, AQR, MAD1L1, CPSF3, SREK1, ANLN, POLR3E, RBMX, PRSS23, BRD4, SNUPN, SMARCB1, CARD10, PLRG1, SRP72, TBL1XR1, HNRNPF, UBA5, ZNF274, PRPF3,
WDR18, IPO5, DRG1, SMARCA4, SMARCA5, MORF4L2, AP3B1, ZNF724, SENP7, DYNC1H1, SF3A3, KPNA4, RBM45, RPS25, HIRA, SRP54, EIF3E, PFKP, CHAF1B, MYBBP1A, NUCLEOLIN, KIF4A, DMAP1, KIF2C, SGO1,
INTS6, TRIM21, BUB1B, XPO5, STAG2, GTF3C3, CCT5, EED, RPL8, ORC3, LRIF1, ATM, RPS3, RBM15, EIF4A3, NCAPG, TOX4, GTPBP1, PPP2R1B, WIZ, ZNF552, NELFB, FERMT1, BZW1, UBE2Q1,
ETF1, AFG2B, ZNF326, HINFP, HSPB1, NPM1, PSMC3, UPF2, SRP68, BLM, ABCF3, GEMIN6, USO1, TIMM50, SMARCAD1, LRRC1, RAD50, TPX2, CBX5, SNRPE, CDK3, ZNF688, CDC5L, EBNA1BP2, FUBP1,
TNPO1, ANAPC1, EXOC3, BRD2, UBL4A, RFX5, SMC3, PCF11, RAD21, HSPA6, AHNAK, ARCN1, SHC1, SMARCC1, LRRC40, KIF11, DCTN2, CPNE3, ADNP, TRIP12, RPL26L1, TANC2, COPG2, CHD8, TUBA1C,
ECT2, LMO7, EIF3L, MAP2K2, VPS51, XRN2, PRCC, ILF2, SRRM1, MPP2, ELF2, TMPO, DCTN1, VASP, SEPTIN7, PPP2R5A, FEN1, CDKN2AIP, CHD3, SSUH2, ACTB, MSH6, RPL3, GSPT1, DDX17,
PCNT, KIF21A, CAPZA1, CCT7, MTA2, SYNCRIP, HSPA8, MORF4L1, YBX3, GAPDH, AURKA, DDX5, ZNF747, NUDC, CDK12, GTF3C5, DDX21, SFI1, HNRNPM, SUGT1, POLR3D, PRPF40A, NSUN5, PUM2, CBX1,
ZNF638, ARF5, PSMD11, MAGED2, NFIC, HLTF, GNA14, BCAS2, TTK, ERCC6L, IK, PLEC, ACTL6A, ZNF569, GTF2I, CDCA8, PDLIM7, NAT10, PLK1, SHOC2, RPA1, COPA, RAE1, ZNF829, XPO6,
THAP1, RAD18, CHD7, GEMIN4, GTF3C2, PSMC4, RBM39, SEC23B, SEPTIN9, XRCC6, EIF4G2, BABAM1, PPP2R5E, CHERP, HDAC2, INTS13, TUBGCP3, HBS1L, EEFSEC, GTF3C4, DSN1, SF3B1, ZFP1, UBC, CCT6A,
NBN, EIF2B4, SRSF5, DDX41, SNX12, SF3A2, IQGAP1, GNAS, PABPC1, EIF4A2, ENAH, MELK, ILF3, GATAD2A, THOC2, ARHGEF2, VPS36, RPS6KA4, ZNF568, STAG1, PPP2CA, PCBP2, GSDME, PSMC2, PSMD2,
TOMM40, DDX39B, HNRNPC, ANAPC7, WAPL, COPS5, OLA1, TPR, BCLAF1, POGZ, EHD1, COPS6, INTS1, CHEK1, CDC73, ZNF462, DNM1L, ARGLU1, RUVBL1, AHDC1, DNM2, UBE2M, HNRNPR, ZNF195, HSPA5,
CKAP5, DDX47, GOLGB1, HSPA12A, MLKL, RBM17, ZFP82, WRNIP1, CAND1, DIDO1, ANAPC2, FHOD1, PURA, MIS12, PELO, YLPM1, SRSF11, DOCK8, BRD7, ELP1, PSMC5, MBD3, MAP2K3, PABPN1, PARP4,
HTATSF1, FANCI, IPO8, EIF2S1, RPA3, PRR14, CDC27, TAF15, HNRNPA3, NUP107, TARDBP
